MCM3AP (Homo sapiens): relations recorded in curated interaction databases

MCM3AP interacts with APC (IntAct/BioGRID) [PMID 20936779]; B4GALT2 (BioGRID) [PMID 33961781]; BCL2L12 (BioGRID) [PMID 33961781]; BLM (IntAct/BioGRID) [PMID 26496610]; BRD1 (BioGRID) [PMID 31753913]; CALM1 (BioGRID) [PMID 33961781]; CALM2 (BioGRID) [PMID 33961781]; CALM3 (BioGRID) [PMID 33961781]; CCNF (BioGRID) [PMID 36114006]; CCT8L2 (BioGRID) [PMID 33961781]; CDC25A (IntAct/BioGRID) [PMID 21988832]; CDC42 (IntAct/BioGRID) [PMID 20936779]; CDC73 (IntAct/BioGRID) [PMID 21900206]; CELSR3 (IntAct) [PMID 12421765, 14681467]; CETN1 (IntAct/BioGRID) [PMID 28514442, 33961781]; CETN3 (BioGRID) [PMID 35271311]; CFAP184 (BioGRID) [PMID 33961781]; CIAO2A (BioGRID) [PMID 33961781]; CLSTN1 (IntAct/BioGRID/HPRD) [PMID 12421765]; COP1 (BioGRID) [PMID 37689310]; CRMP1 (IntAct/HPRD) [PMID 16169070]; CTDP1 (IntAct/BioGRID) [PMID 31240132]; CUL3 (BioGRID) [PMID 35563538]; DDX39A (BioGRID) [PMID 26186194]; DISC1 (IntAct) [PMID 31413325].
MCM3AP interacts with DTX2 (BioGRID) [PMID 35198878]; EMID1 (BioGRID) [PMID 33961781]; ENY2 (IntAct/BioGRID/HPRD) [PMID 16169070, 35271311]; EP300 (BioGRID) [PMID 21988832]; FAM118B (IntAct/BioGRID) [PMID 21900206]; FOXD4L6 (BioGRID) [PMID 33961781]; FOXRED2 (BioGRID) [PMID 33961781]; GOLGA2 (BioGRID) [PMID 34079125]; GPR45 (BioGRID) [PMID 33961781]; GPR55 (BioGRID) [PMID 33961781]; HAPSTR1 (BioGRID) [PMID 33660365]; HDLBP (BioGRID) [PMID 36244648]; IER2 (IntAct/BioGRID) [PMID 26186194, 28514442, 33961781]; IFI16 (BioGRID) [PMID 25693804]; IPO11 (BioGRID) [PMID 29395067]; IQCF2 (BioGRID) [PMID 33961781]; IQCN (IntAct/BioGRID) [PMID 28514442, 33961781]; KIFC3 (IntAct/BioGRID) [PMID 26496610]; KLC4 (IntAct/BioGRID) [PMID 26496610]; LMNA (BioGRID) [PMID 22412018, 24927568, 32344865, 34079125]; LMNB1 (BioGRID) [PMID 34079125]; MAP2K2 (BioGRID) [PMID 33961781]; MCM3 (BioGRID/HPRD) [PMID 9712829, 10733502, 12226073]; MGARP (BioGRID) [PMID 33961781]; MYC (BioGRID) [PMID 29467282].
MCM3AP interacts with MYH6 (IntAct/BioGRID) [PMID 26496610]; NUDT5 (IntAct/BioGRID/HPRD) [PMID 16169070]; NUP155 (BioGRID) [PMID 34079125]; NUP35 (BioGRID) [PMID 32344865]; NUP43 (BioGRID) [PMID 24927568]; NUP50 (BioGRID) [PMID 34079125]; NXF1 (BioGRID) [PMID 29395067]; PCID2 (IntAct/DIP) [PMID 22343721]; PCNA (IntAct) [PMID 26030842]; PHIP (BioGRID) [PMID 31753913]; PLEC (IntAct/BioGRID) [PMID 30021884]; PLEKHA4 (BioGRID) [PMID 31091453]; POLR2G (IntAct/BioGRID) [PMID 21988832]; PPARD (BioGRID) [PMID 33961781]; PRKN (BioGRID) [PMID 35256949]; RAC1 (IntAct/BioGRID) [PMID 20936779]; RAF1 (BioGRID) [PMID 36244648]; REP15 (BioGRID) [PMID 33961781]; RIGI (BioGRID) [PMID 32513696]; RNF113A (BioGRID) [PMID 35819319]; RNF123 (BioGRID) [PMID 29676528]; RPL28 (BioGRID) [PMID 33961781]; S100A2 (BioGRID) [PMID 33961781]; SEM1 (IntAct/DIP/BioGRID) [PMID 22343721, 35271311]; SENP3 (BioGRID) [PMID 33961781].
MCM3AP interacts with SIRT7 (BioGRID) [PMID 22586326]; SMAD3 (IntAct/BioGRID/HPRD) [PMID 15231748]; SMAD9 (IntAct/BioGRID/HPRD) [PMID 15231748]; SP100 (BioGRID) [PMID 31753913]; SUV39H2 (IntAct/BioGRID) [PMID 21900206]; TAF1D (IntAct/BioGRID) [PMID 21900206]; TERF2 (BioGRID) [PMID 20811636]; TIMP3 (BioGRID) [PMID 33961781]; TIPARP (BioGRID) [PMID 35439318]; TLE3 (BioGRID) [PMID 37689310]; TMEM216 (IntAct/BioGRID/HPRD) [PMID 16169070]; TOP3B (BioGRID) [PMID 35748872]; TRIB3 (BioGRID) [PMID 18276110]; TRIM37 (BioGRID) [PMID 32908313]; TRIM66 (BioGRID) [PMID 31753913]; TRIM67 (BioGRID) [PMID 36215168]; TRMU (BioGRID) [PMID 33961781]; TSC22D1 (IntAct/BioGRID) [PMID 21900206]; TUBB (BioGRID) [PMID 33961781]; UBXN6 (BioGRID) [PMID 33961781]; VIRMA (BioGRID) [PMID 29507755]; XPO1 (BioGRID) [PMID 26673895]; ZRANB1 (BioGRID) [PMID 35944360].
MCM3AP is in a complex with CETN2 (IntAct) [PMID 3378895, 14681455, 22307388]; CETN3 (IntAct) [PMID 3378895, 14681455, 22307388]; ENY2 (IntAct) [PMID 3378895, 14681455, 22307388]; PCID2 (IntAct) [PMID 3378895, 14681455, 22307388]; SEM1 (IntAct) [PMID 3378895, 14681455, 22307388].